Organism: Homo sapiens
Source: Harmonizome dataset PFOCR Pathway Figure Associations 2023
Set type: pathway

Genes (8):
APC, CARD9, IL10, IL2, IL6, MYD88, SYK, TNF

Gene set: PMC2684021__F1
The fungal cell wall and downstream cellular responses following engagement of Dectin-1 and TLRs on antigen presenting cells (APC) (Pathway Figure Optical Character Recognition, )
Study: PMC2684021
Link: https://pfocr.wikipathways.org/figures/PMC2684021__F1.html
